GO Molecular Function Annotations 2025
Organism: Homo sapiens
Source: Harmonizome
curated annotations of genes with molecular functions

AK7, AK8, AK9, CMPK1, CMPK2 ((d)CMP kinase activity)
UPP1, UPP2 (uridine phosphorylase activity; Catalysis of the reaction: uridine + phosphate = uracil + alpha-D-ribose 1-phosphate. (Gene Ontology, GO_0004850))
CR1, MASP2 (complement component C4b binding; Interacting selectively and non-covalently with the C4b product of the classical complement cascade. (Gene Ontology, GO_0001855))
COQ3 (polyprenyldihydroxybenzoate methyltransferase activity; Catalysis of the reaction: S-adenosyl-L-methionine + 3-polyprenyl-4,5-dihydroxybenzoate = S-adenosyl-L-homocysteine + 3-polyprenyl-4-hydroxy-5-methoxybenzoate + H+. (Gene Ontology, GO_0010420))
TRNT1 (CCACCA tRNA nucleotidyltransferase activity)
KARS1 (ATP:ADP adenylyltransferase activity)
SLC17A7, UCP2 (phosphate ion uniporter activity)
CHAC1, CHAC2 (glutathione specific gamma-glutamylcyclotransferase activity)
IGF1R, INSR, INSRR (insulin receptor activity)
LACC1 (guanosine phosphorylase activity)
HMBS (hydroxymethylbilane synthase activity; Catalysis of the reaction: H(2)O + 4 porphobilinogen = hydroxymethylbilane + 4 NH(4)(+). (Gene Ontology, GO_0004418))
UAP1, UAP1L1 (UDP-N-acetylglucosamine diphosphorylase activity; Catalysis of the reaction: N-acetyl-alpha-D-glucosamine 1-phosphate + UTP = diphosphate + UDP-N-acetyl-alpha-D-glucosamine. (Gene Ontology, GO_0003977))
GLRA1 (taurine binding; Interacting selectively and non-covalently with taurine. (Gene Ontology, GO_0030977))
PNPO (pyridoxamine phosphate oxidase activity)
APRT (adenine phosphoribosyltransferase activity; Catalysis of the reaction: AMP + diphosphate = adenine + 5-phospho-alpha-D-ribose 1-diphosphate. (Gene Ontology, GO_0003999))
ACTMAP (initiator methionyl aminopeptidase activity)
CYP2B6, CYP4X1, LOC107987479 (anandamide 14,15 epoxidase activity)
TALDO1 (transaldolase activity)
AKR1A1 (L-glucuronate reductase activity; Catalysis of the reaction: L-gulonate + NADP(+) = D-glucuronate + H(+) + NADPH. (Gene Ontology, GO_0047939))
RIMKLA, RIMKLB (N-acetyl-L-aspartate-L-glutamate ligase activity; Catalysis of the reaction: ATP + N-acetyl-L-aspartate + L-glutamate = ADP + phosphate + N-acetylaspartyl-glutamate. (Gene Ontology, GO_0072590))
UBE2I (SUMO conjugating enzyme activity; Isoenergetic transfer of SUMO from one protein to another via the reaction X-SUMO + Y -> Y-SUMO + X, where both the X-SUMO and Y-SUMO linkages are thioester bonds between the C-terminal amino acid of SUMO and a sulfhydryl side group of a cysteine residue. (Gene Ontology, GO_0061656))
TPK1 (thiamine diphosphokinase activity; Catalysis of the reaction: ATP + thiamine = AMP + thiamine diphosphate. (Gene Ontology, GO_0004788))
CARNMT1 (carnosine N-methyltransferase activity)
CORO2B (talin binding; Interacting selectively and non-covalently with a talin, a family of related cytoskeletal proteins that play a role in assembly of actin filaments and migration of various cell types. (Gene Ontology, GO_1990147))
PEPD (proline dipeptidase activity)
ADIPOR1, ADIPOR2, CMKLR1, CMKLR2 (adipokinetic hormone receptor activity)
CCL2, CCR2, DEFB106A, MSMP (CCR2 chemokine receptor binding; Interacting selectively and non-covalently with a CCR2 chemokine receptor. (Gene Ontology, GO_0031727))
BPNT1 (3'(2'),5'-bisphosphate nucleotidase activity; Catalysis of the reaction: adenosine 3',5'-bisphosphate + H2O = adenosine 5'-phosphate + phosphate. (Gene Ontology, GO_0008441))
ALDOB (fructose-1-phosphate aldolase activity; Catalysis of the reaction: D-fructose-1-phosphate = dihydroxyacetone phosphate + D-glyceraldehyde. (Gene Ontology, GO_0061609))
SLC13A1, SLC13A4 (sodium:sulfate symporter activity; Catalysis of the transfer of a solute or solutes from one side of a membrane to the other according to the reaction: sulfate(out) + Na+(out) = sulfate(in) + Na+(in). (Gene Ontology, GO_0015382))
